RFX8 (regulatory factor X8)
Homo sapiens, ChEA3 tissue library, hematopoietic

Content: genes co-expressed with the factor in samples of this tissue

Co-expressed genes (300):
AC231657.1, CYCSP11, OSBPL5, RPSAP37, RP11-108K3.5, RP1-102G20.4, HOMER3, SLC75A1, PIWIL4, RP3-431A14.4, RAB44, FOSL2, RP11-325E5.4, VIM, CLEC11A, MCL1, TP53INP2, FUT4, FOSB, SRGN, CENPQ, CFD, CCL23, MEF2D, JUN,
SIRPB3P, MAN2B1, MYO15B, CHPF2, RNASE2, AZIN2, TGOLN2, ADA2, TBC1D9B, AZU1, ANXA1, CTSG, OR4A1P, LTB4R2, COL9A2, IRS2, APLP2, MID1IP1, OS9, STAC3, CARD9, PARVG, KLF6, AHNAK, ZNF630,
AP5B1, KCNAB2, CACNA2D4, TRGC1, CFAP119, MYADM, HAL, HOXA11, ACADVL, HDAC10, RHOT1P2, ATG16L2, PTGER4, DGKZ, ARMH1, ACAP3, GRN, AC055876.1, LMNA, CLCN7, SLC38A10, INPPL1, SUN2, CSTA, HOXA9,
FLNA, TPP1, PER1, ITGA7, LENG8, CICP14, FRAT1, LRCH4, PNPLA2, RP11-488L18.4, RP11-12A2.1, CITED2, ATP8B4, KB-1027C11.4, PPP1R15A, CEBPA, CTD-2545M3.6, ELF4, TRBV8-2, PLD3, MFSD1, ARTN, CAT, WASH5P, ARHGAP33,
SLC22A15, AK2, DOCK2, TRIB1, GAA, DMXL2, ANAPC2, EMB, AIFM3, SF1, H1-10, CNTROB, RP11-313I2.13, ENPP7P11, GOLGA8N, NPEPL1, FBRS, CTB-180A7.8, AC104058.1, ESYT2, MIDN, CLASRP, P4HB, DDX39B, EMILIN2,
HTR7, IFFO2, RP11-1212A22.1, DUSP10, STK26, ARSA, ADGRA2, HNRNPL, RAB11FIP1, CITED4, RP11-958N24.1, CCNA1, GRK2, DPP7, RASGRP2, PCSK4, SERTAD2, DUSP8P1, BTG1, SH2B3, SSH3, TMEM164, BRD2, LAMP1, VPS39,
PKD1P1, ARHGAP4, SLC26A1, FABP5P15, FLT3, SUGP2, AKT1, FGFRL1, HOXA6, RGCC, KRT8P26, LGALS7, RRP12, JUND, CCDC88B, SRRM2, RPS24, ZYX, NDRG1, CCNL1, MS4A3, CYCSP12, RP11-578F21.10, H3-3B, HSH2D,
ZXDC, PLD4, SH3BP1, MBD6, ERLIN1, PARP8, ADAMTS7P1, CDC50A, CHD3, CYBA, TMEM259, MAN2C1, APOC4-APOC2, PRAM1, IER2, SLC36A1, ZFAND5, CLTCL1, QSOX1, ATXN7L3, HIPK1, FES, PRLR, MAPKAPK2, TWF1P1,
P2RY4, SPI1, MAPK8IP3, PLXNB2, AC093162.5, PTP4A1, SPATA2L, LMF2, RFLNB, KLF13, CTSA, AC000078.5, MEGF6, RAB40C, SRPRA, ANKRD13D, NREP, MPO, MACROH2A1, MVB12B, UBALD1, BAHCC1, RPL26, RP5-991C6.2, TENT5A,
CTD-2207O23.3, ST3GAL4, DAPP1, RAB5C, TRERF1, RAB32, ARMC5, TOP1MT, PIEZO1, LYZ, RPS6KA4, TMEM170B, FMNL1, PLPPR2, KDM2A, TRA2B, MYL12BP1, FAM107B, ATF6B, PLEK, CSRNP1, RNF130, GOLGA8M, SLC25A29, SRSF5,
ZNF654, RALY, PLXNB1, DLST, TNRC18, ITPRID2, HGF, IRF2BP2, KLF4, ARHGEF1, DENND3, PROK2, PLEKHM2, KIFC2, ACIN1, NOP9, RNASE3, RP11-232D9.1, MBNL1, AC006946.12, ABHD17A, CES1, APOBR, GNA15, RP11-178A10.3,
NUFIP2, NEURL4, SDF4, MAFG, ARHGDIA, CTSZ, PLPPR3, ENGASE, PREX1, ZNF219, CPD, RP4-673D20.4, ITM2C, ZDHHC8, RSL24D1P3, BLTP2, ADPGK, AGT, PPAN-P2RY11, CSF3R, ARHGAP45, IRAK3, ADGRE5, FNDC3B, SH2B1
